Organism: Homo sapiens
Source: miEAA, GO Annotations indirect mature

microRNAs (357):
hsa-miR-329-3p, hsa-miR-149-5p, hsa-miR-5583-3p, hsa-miR-3689d, hsa-miR-3135b, hsa-miR-3689c, hsa-miR-5680, hsa-miR-3913-5p, hsa-miR-3646, hsa-miR-6891-5p, hsa-miR-8088, hsa-miR-7847-3p, hsa-miR-6794-3p, hsa-miR-181b-5p, hsa-miR-1247-3p, hsa-miR-4728-5p, hsa-miR-3934-3p, hsa-miR-6787-3p, hsa-miR-30c-1-3p, hsa-miR-769-5p, hsa-miR-6773-5p, hsa-miR-3650, hsa-miR-942-5p, hsa-miR-1825, hsa-miR-6788-5p,
hsa-miR-188-5p, hsa-miR-627-5p, hsa-miR-659-3p, hsa-miR-4639-3p, hsa-miR-4328, hsa-miR-877-3p, hsa-miR-1279, hsa-miR-190a-3p, hsa-miR-4652-3p, hsa-miR-6867-5p, hsa-miR-199a-5p, hsa-miR-216b-5p, hsa-miR-608, hsa-miR-16-5p, hsa-miR-142-3p, hsa-miR-6765-3p, hsa-miR-4696, hsa-miR-6088, hsa-miR-429, hsa-miR-3126-3p, hsa-miR-588, hsa-miR-4768-3p, hsa-miR-192-5p, hsa-miR-4430, hsa-miR-197-3p,
hsa-miR-515-3p, hsa-miR-100-5p, hsa-miR-3688-3p, hsa-miR-506-3p, hsa-miR-183-5p, hsa-miR-548p, hsa-miR-5590-3p, hsa-miR-5011-5p, hsa-miR-6844, hsa-miR-200c-3p, hsa-miR-378a-5p, hsa-miR-3941, hsa-let-7b-5p, hsa-miR-552-5p, hsa-miR-6755-5p, hsa-miR-6771-3p, hsa-miR-98-5p, hsa-miR-7106-5p, hsa-miR-6769b-3p, hsa-miR-4276, hsa-miR-3689a-3p, hsa-miR-219a-1-3p, hsa-miR-3194-3p, hsa-miR-6805-3p, hsa-miR-555,
hsa-miR-194-5p, hsa-miR-4778-5p, hsa-miR-4658, hsa-miR-425-5p, hsa-miR-215-3p, hsa-miR-3922-3p, hsa-miR-548ah-3p, hsa-miR-4745-5p, hsa-miR-4308, hsa-miR-6849-3p, hsa-miR-6887-5p, hsa-miR-8082, hsa-let-7e-5p, hsa-miR-1273h-5p, hsa-miR-26a-5p, hsa-miR-543, hsa-miR-548s, hsa-miR-4641, hsa-miR-924, hsa-miR-103a-3p, hsa-miR-6774-5p, hsa-miR-570-3p, hsa-miR-410-3p, hsa-miR-125b-5p, hsa-miR-5007-5p,
hsa-miR-3622b-3p, hsa-miR-6842-3p, hsa-miR-4789-5p, hsa-miR-3135a, hsa-miR-655-5p, hsa-miR-4432, hsa-miR-3664-3p, hsa-miR-548c-3p, hsa-miR-130b-5p, hsa-miR-595, hsa-miR-4268, hsa-miR-140-5p, hsa-miR-4668-5p, hsa-miR-3122, hsa-miR-5681b, hsa-miR-24-3p, hsa-miR-508-5p, hsa-miR-510-3p, hsa-miR-8079, hsa-miR-1304-3p, hsa-miR-4264, hsa-miR-1228-3p, hsa-miR-216a-5p, hsa-miR-6752-5p, hsa-miR-4505,
hsa-miR-149-3p, hsa-miR-5193, hsa-miR-33a-3p, hsa-miR-590-3p, hsa-miR-504-3p, hsa-miR-218-5p, hsa-miR-6807-5p, hsa-miR-6885-3p, hsa-miR-4765, hsa-miR-328-5p, hsa-miR-362-3p, hsa-miR-517-5p, hsa-miR-6835-5p, hsa-miR-32-5p, hsa-miR-539-5p, hsa-miR-4433b-3p, hsa-miR-3143, hsa-miR-601, hsa-miR-186-5p, hsa-miR-548am-3p, hsa-miR-6791-5p, hsa-miR-9-5p, hsa-miR-6821-3p, hsa-miR-18a-3p, hsa-miR-342-5p,
hsa-miR-628-3p, hsa-miR-6086, hsa-miR-6134, hsa-miR-4705, hsa-miR-4284, hsa-miR-1296-3p, hsa-miR-4522, hsa-miR-1245a, hsa-miR-6512-5p, hsa-miR-5579-3p, hsa-miR-4635, hsa-miR-3622a-3p, hsa-miR-1324, hsa-miR-3652, hsa-miR-4770, hsa-miR-2681-5p, hsa-miR-3187-3p, hsa-miR-660-3p, hsa-miR-6894-5p, hsa-miR-342-3p, hsa-miR-1252-3p, hsa-miR-6841-5p, hsa-miR-302c-5p, hsa-miR-635, hsa-miR-548j-3p,
hsa-miR-6790-5p, hsa-miR-580-5p, hsa-miR-3976, hsa-miR-199b-5p, hsa-miR-802, hsa-miR-6720-5p, hsa-miR-122-5p, hsa-miR-607, hsa-miR-664a-5p, hsa-miR-3659, hsa-miR-23b-3p, hsa-miR-5093, hsa-miR-4447, hsa-miR-6504-5p, hsa-miR-548x-3p, hsa-miR-4735-5p, hsa-miR-6724-5p, hsa-miR-7109-5p, hsa-miR-5691, hsa-miR-30c-5p, hsa-miR-3924, hsa-miR-4477b, hsa-miR-30b-3p, hsa-miR-19a-3p, hsa-miR-5787,
hsa-miR-6795-5p, hsa-miR-574-3p, hsa-miR-196a-3p, hsa-miR-4797-5p, hsa-miR-127-5p, hsa-miR-193b-3p, hsa-miR-21-5p, hsa-miR-377-5p, hsa-miR-17-5p, hsa-miR-4455, hsa-miR-7110-5p, hsa-miR-6747-5p, hsa-miR-3190-5p, hsa-miR-19b-3p, hsa-miR-1294, hsa-miR-3173-3p, hsa-miR-519e-3p, hsa-miR-1911-3p, hsa-miR-296-3p, hsa-miR-129-5p, hsa-miR-5586-3p, hsa-miR-4524b-3p, hsa-miR-324-5p, hsa-miR-6507-3p, hsa-miR-766-3p,
hsa-miR-4742-3p, hsa-miR-4293, hsa-miR-3184-3p, hsa-miR-6803-5p, hsa-miR-142-5p, hsa-miR-25-3p, hsa-miR-124-3p, hsa-miR-6779-5p, hsa-miR-512-5p, hsa-miR-30a-3p, hsa-miR-6785-5p, hsa-miR-181d-5p, hsa-miR-3926, hsa-miR-181a-5p, hsa-miR-3671, hsa-miR-1305, hsa-miR-5190, hsa-miR-4436a, hsa-miR-5589-5p, hsa-miR-324-3p, hsa-miR-3065-3p, hsa-miR-4534, hsa-miR-1238-5p, hsa-miR-3689b-3p, hsa-miR-143-5p,
hsa-miR-6879-3p, hsa-miR-484, hsa-miR-6751-5p, hsa-miR-215-5p, hsa-miR-423-3p, hsa-miR-1277-5p, hsa-miR-6505-5p, hsa-miR-6729-3p, hsa-miR-935, hsa-miR-4435, hsa-miR-6512-3p, hsa-miR-2113, hsa-miR-3134, hsa-miR-210-3p, hsa-miR-6880-5p, hsa-miR-6513-5p, hsa-miR-8485, hsa-miR-6851-3p, hsa-miR-4786-5p, hsa-miR-223-5p, hsa-miR-296-5p, hsa-miR-571, hsa-miR-6773-3p, hsa-miR-4472, hsa-miR-374a-5p,
hsa-miR-5000-3p, hsa-miR-450a-1-3p, hsa-miR-4733-3p, hsa-miR-943, hsa-miR-4481, hsa-miR-4292, hsa-miR-4794, hsa-miR-30c-2-3p, hsa-miR-128-3p, hsa-miR-510-5p, hsa-miR-455-3p, hsa-miR-511-3p, hsa-miR-150-5p, hsa-miR-6851-5p, hsa-miR-6501-3p, hsa-miR-33b-3p, hsa-miR-500b-3p, hsa-miR-93-5p, hsa-miR-574-5p, hsa-miR-92a-3p, hsa-miR-4684-5p, hsa-miR-6799-5p, hsa-miR-383-3p, hsa-miR-106b-5p, hsa-miR-1251-5p,
hsa-miR-26b-5p, hsa-miR-6866-3p, hsa-miR-4700-3p, hsa-miR-6780a-5p, hsa-miR-1297, hsa-miR-5693, hsa-miR-7162-3p, hsa-miR-6842-5p, hsa-miR-451b, hsa-miR-6790-3p, hsa-miR-576-5p, hsa-miR-143-3p, hsa-miR-4465, hsa-miR-4517, hsa-miR-6885-5p, hsa-miR-5197-5p, hsa-miR-3064-5p, hsa-miR-4662a-3p, hsa-miR-338-5p, hsa-miR-182-5p, hsa-miR-6776-3p, hsa-miR-92b-3p, hsa-miR-4433a-3p, hsa-miR-1264, hsa-miR-544b,
hsa-miR-200b-3p, hsa-miR-374b-5p, hsa-miR-7977, hsa-miR-3662, hsa-miR-371a-3p, hsa-miR-498-5p, hsa-miR-3613-3p, hsa-miR-6516-5p, hsa-miR-4428, hsa-miR-3183, hsa-miR-548aq-3p, hsa-miR-6499-3p, hsa-miR-603, hsa-miR-4723-3p, hsa-miR-6883-5p, hsa-miR-548ae-3p, hsa-miR-3664-5p, hsa-miR-6818-5p, hsa-miR-1301-3p, hsa-miR-3675-3p, hsa-miR-887-5p, hsa-miR-325, hsa-miR-4755-3p, hsa-miR-4758-5p, hsa-miR-3176,
hsa-miR-615-3p, hsa-miR-548aj-3p, hsa-miR-431-5p, hsa-miR-5698, hsa-miR-4797-3p, hsa-miR-371b-3p, hsa-miR-155-5p

microRNA set: acetyltransferase activity (GO:0016407)
